regulation of programmed cell death
Mus musculus, miEAA, miRPathDB GO Biological process mature

microRNAs (5):
- mmu-miR-135a-5p
- mmu-miR-135b-5p
- mmu-miR-1a-3p
- mmu-miR-2861
- mmu-miR-654-5p
